Organism: Xenopus laevis
Source: Alliance of Genome Resources disease annotations
Evidence codes: IEA electronic annotation

Associated genes (2):
- nhp2.L (NHP2 ribonucleoprotein L homeolog): implicated via orthology, IEA based on NHP2 (Hsa)
- nhp2.S (NHP2 ribonucleoprotein S homeolog): implicated via orthology, IEA based on NHP2 (Hsa)

Disease: autosomal recessive dyskeratosis congenita 2
A dyskeratosis congenita that has material basis in an autosomal recessive mutation of the NOLA2 gene on chromosome 5q35.3.
Identifier: DOID:0070017
Synonyms: DKCB2; NHP2-RELATED CONDITION
Parent terms: is a Autosomal Recessive Dyskeratosis Congenita
